Organism: Sus scrofa
Source: Gene Ontology annotations
Aspect: biological process
Evidence codes: IBA biological aspect of ancestor; IEA electronic annotation

Genes annotated directly (3):
- SHH (sonic hedgehog signaling molecule): involved in, IEA
- GLI3 (GLI family zinc finger 3): involved in, IEA
- AIRE (autoimmune regulator): involved in, IBA

GO term: negative thymic T cell selection
The process of elimination of immature T cells in the thymus which react strongly with self-antigens.
Identifier: GO:0045060
Synonyms: negative thymic T lymphocyte selection; negative thymic T-cell selection; negative thymic T-lymphocyte selection
Parent terms: is a negative T cell selection; is a thymic T cell selection
